myoclonic dystonia 34
Caenorhabditis elegans, Alliance of Genome Resources disease annotations

A dystonia characterized by childhood-onset dystonia primarily involving the hands and neck, with a fast tremor with superimposed myoclonus that has material basis in heterozygous mutation in the KCNN2 gene on chromosome 5q22.

Identifier: DOID:0060957
Synonyms: DYT34
Parent terms: is a autosomal dominant disease; is a myoclonic dystonia
Evidence codes: IEA electronic annotation

Associated genes (1):
- kcnl-2 (Calmodulin-binding domain-containing protein): implicated via orthology, IEA based on KCNN2 (Hsa)
